Organism: Mus musculus
Source: MSigDB 2026.2.Mm, Mammalian Phenotype Ontology

Members (5):
Nr2f1, Pax2, Sobp, Vangl2, Lmx1a

Gene set: MP_SHORT_SCALA_MEDIA
reduced length of the spirally arranged membranous tube suspended within the cochlea, lying between and separating the scala vestibuli and scala tympani
Exact source: MP:0008307
